Organism: Homo sapiens
Source: Harmonizome dataset DisGeNET Gene-Disease Associations
Set type: disease
Association: gene-disease associations curated from genetic association studies
Measurement: genetic association by data aggregation from genome-wide association and other genetic association studies

Genes (9):
- ALDH5A1 (aldehyde dehydrogenase 5 family member A1)
- CACNA1A (calcium voltage-gated channel subunit alpha1 A)
- GLRA1 (glycine receptor alpha 1)
- GNAL (G protein subunit alpha L)
- KMT2B (lysine methyltransferase 2B)
- PRKRA (protein activator of interferon induced protein kinase EIF2AK2)
- SGCE (sarcoglycan epsilon)
- THAP1 (THAP domain containing 1)
- TOR1A (torsin family 1 member A)

Set: Idiopathic Familial Dystonia
Link: https://www.disgenet.org/browser/0/1/0/C0393598
